Curated Gene Ontology annotations of one organism
Evidence codes: ISS sequence or structural similarity

cytoplasm (cellular component, GO:0005737)
- s100a1 (Protein S100-A1): located in, ISS

mitochondrion (cellular component, GO:0005739)
- s100a1: located in, ISS

sarcoplasmic reticulum (cellular component, GO:0016529)
- s100a1: located in, ISS

Organism: Misgurnus fossilis
